protein binding (part 31 of 61)
Homo sapiens, Gene Ontology annotations

Binding to a protein.

Identifier: GO:0005515
Synonyms: protein amino acid binding
Parent terms: is a binding
Child terms with annotated genes: SNARE binding (98); opsonin binding (21); complement binding (25); farnesylated protein binding (1); G-protein alpha-subunit binding (31); fibronectin binding (29); p53 binding (71); opsin binding (5); dystroglycan binding (12); signaling receptor binding (1356); calmodulin binding (123); lamin binding (17); profilin binding (12); beta-catenin binding (105); cytoskeletal protein binding (962); transcription factor binding (592); Wnt-protein binding (31); growth factor binding (128); enzyme binding (2112); protein domain specific binding (603); cytokine binding (142); clathrin binding (47); cyclin binding (32); hemoglobin binding (9); GTP-dependent protein binding (24); beta-2-microglobulin binding (11); kininogen binding (2); heat shock protein binding (133); translation initiation factor binding (33); G-protein beta-subunit binding (24); G-protein gamma-subunit binding (2); haptoglobin binding (2); ubiquitin-like protein binding (112); copper-dependent protein binding (2); GTPase activating protein binding (12); apolipoprotein binding (18); very-low-density lipoprotein particle binding (5); inhibin binding (4); nodal binding (6); co-receptor binding (13); histone binding (172); identical protein binding (2226); X11-like protein binding (1); ATP-dependent protein binding (7); SMC family protein binding (1); laminin binding (25); proteoglycan binding (40); angiostatin binding (4); phosphatidylinositol 3-kinase binding (27); insulin binding (5); insulin receptor substrate binding (13); transmembrane transporter binding (148); S100 protein binding (14); alpha-catenin binding (11); gamma-catenin binding (12); dynein light chain binding (9); dynein heavy chain binding (14); dynein intermediate chain binding (37); TRAIL binding (5); SMAD binding (79)
Aspect: molecular function
Further genes annotated only to more specific terms: 1014
Evidence codes: IDA direct assay; IMP mutant phenotype; IPI physical interaction; ISS sequence or structural similarity; TAS traceable author statement

Genes annotated directly, continued:
- TMEM167A (transmembrane protein 167A): enables, IPI with IER3IP1 PMID:32296183
- WDFY1: enables, IPI with TLR3 PMID:25736436; IPI with TMEM123 PMID:28514442; IPI with TMEM123 PMID:33961781
- MB: enables, IPI with CORT PMID:28514442; IPI with CORT PMID:33961781
- CCDC50: enables, IPI with UBB PMID:18029035; IPI with RIPK1 PMID:18029035; IPI with OTUD7B (occurs in cytoplasm) PMID:18029035; IPI with RNF8 PMID:32296183; 2 more
- DHCR24: enables, IPI with DHCR7 PMID:25637936; IPI with PGRMC1 (occurs in nucleus) PMID:30021884; IPI with PGRMC1 (occurs in nucleus) PMID:35271311
- TNF (tumor necrosis factor): enables, IPI with UniProtKB:Q8UYL3 PMID:11878931; IPI with TNFRSF1A (occurs in membrane) PMID:12887920; IPI with TNFRSF1A (occurs in membrane) PMID:14743216; IPI with TNFRSF1B PMID:14743216; 64 more
- DYNC1I1 (dynein cytoplasmic 1 intermediate chain 1): enables, IPI with TTC1 PMID:14985359; IPI with KLC2 PMID:14985359; IPI with DYNLL2 PMID:16189514; IPI with DYNLRB1 PMID:16189514; 17 more
- PRR19: enables, IPI with MEOX2 PMID:25416956; IPI with KRT31 PMID:25416956; IPI with CYSRT1 PMID:32296183; IPI with PDCD6 PMID:32296183; 5 more
- MMP14: enables, IPI with ADI1 PMID:14718544; IPI with ADI1 (occurs in plasma membrane) PMID:14718544; IPI with BCAR1 PMID:18164686; IPI with FURIN PMID:20608975; 20 more
- ENAM: enables, IPI with FAM20C PMID:25789606
- ZNF337: enables, IPI with KRTAP10-7 PMID:25416956; IPI with CALCOCO2 PMID:25416956; IPI with MTUS2 PMID:25416956; IPI with KRT40 PMID:25416956; 4 more
- PCDHB5: enables, IPI with CACNA1C PMID:37207277
- TMCO1: enables, IPI with KRT26 PMID:32296183; IPI with SEC61G, SEC61B, SEC61A1, NOMO3 PMID:32820719
- GPHB5: enables, IPI with GPHA2 PMID:12045258; IPI with CIMIP2B PMID:32296183; IPI with TMBIM6 PMID:32296183; IPI with KRTAP10-8 PMID:32296183; 4 more
- C4B: enables, IPI with MASP2 PMID:22071314
- NOX4: enables, IPI with TLR4 PMID:15356101; IPI with TLR4 PMID:17064675
- ZFPM1: enables, IPI with GATA2 PMID:12483298; IPI with GATA1 PMID:19513100; IPI with RBBP4 PMID:21047798; IPI with GSK3B PMID:21988832; 2 more
- ZNF341: enables, IPI with MAGEB4 PMID:25416956; IPI with CSTF2 PMID:25416956; IPI with KLHL38 PMID:25416956; IPI with CENPP PMID:25416956; 11 more
- TLCD1: enables, IPI with CD40 PMID:32296183; IPI with AQP6 PMID:32296183; IPI with FXYD3 PMID:32296183; IPI with EBP PMID:32296183; 4 more
- ILK (integrin linked kinase): enables, IPI with LIMS1 (occurs in focal adhesion) PMID:11331308; IPI with PARVA (occurs in focal adhesion) PMID:11331308; IPI with ILKAP PMID:11331582; IPI with PARVA (occurs in focal adhesion) PMID:12432066; 53 more
- DPF1: enables, IPI with PHF1 PMID:32296183; IPI with UniProtKB:G5E9A7 PMID:32814053; IPI with COXFA4 PMID:32814053; IPI with PRPF40A PMID:32814053; 20 more
- C14orf119: enables, IPI with ARID3C PMID:32296183; IPI with NME4 PMID:32296183; IPI with LDB2 PMID:32296183; IPI with ACTN4 PMID:32296183; 49 more
- CYP4F12: enables, IPI with POLE2 PMID:28514442; IPI with UniProtKB:Q6FHY5 PMID:32296183; IPI with TIMMDC1 PMID:32296183; IPI with POLE2 PMID:33961781
- ORC3: enables, IPI with ORC5 (occurs in nucleus) PMID:15232106; IPI with ORC4 (occurs in nucleus) PMID:15232106; IPI with ORC1 (occurs in nucleus) PMID:15232106; IPI with ORC6 (occurs in nucleus) PMID:15232106; 9 more
- UBN2: enables, IPI with HIRA PMID:19029251; IPI with HIRA PMID:33961781
- ZNF114: enables, IPI with KLHL2 PMID:25416956; IPI with KIAA0753 PMID:25416956; IPI with CLIP4 PMID:25416956; IPI with KLHL2 PMID:31515488; 10 more
- ZNF554: enables, IPI with POLR1C PMID:32296183; IPI with TSEN15 PMID:32296183
- CTAG2: enables, IPI with TRIP6 PMID:25416956; IPI with UBQLN1 PMID:25416956; IPI with TRIP6 PMID:31515488; IPI with OTX1 PMID:32296183; 6 more
- FRMD7: enables, IPI with CLNS1A PMID:32296183
- GAPDHS: enables, IPI with ARRB2 PMID:16820410; IPI with GAPDH PMID:28514442; IPI with SLC5A2 PMID:28514442; IPI with HYAL4 PMID:28514442; 16 more
- LPAR1: enables, IPI with RALA PMID:19306925; IPI with GRK2 PMID:19306925; IPI with GRID2IP PMID:36115835; IPI with MPDZ PMID:36115835; 22 more
- SLX4: enables, IPI with ERCC4 PMID:19595721; IPI with UniProtKB:Q9BQ83 PMID:19595721; IPI with ERCC4 PMID:19595722; IPI with ERCC1 (occurs in nucleus) PMID:19596235; 30 more
- ATP6V1B2: enables, IPI with TCF4 PMID:25416956; IPI with WFS1 PMID:32814053; IPI with NEFL PMID:32814053; IPI with GFAP PMID:32814053; 4 more
- ARFIP1: enables, IPI with ARL1 PMID:22981988; IPI with ARF1 PMID:22981988; IPI with PRKD1 PMID:22981988; IPI with SCAMP1 PMID:32296183; 17 more
- TSNAXIP1: enables, IPI with CDC7 PMID:32296183; IPI with FAM161B PMID:32296183; IPI with PRPF18 PMID:32296183; IPI with SPG21 PMID:32296183
- TGFBRAP1: enables, IPI with BMPR1A PMID:11278302; IPI with ACVR1B PMID:11278302; IPI with TGFBR1 PMID:11278302; IPI with ACVRL1 PMID:11278302; 18 more
- SNRNP48: enables, IPI with UBASH3A PMID:32296183; IPI with CDCA7L PMID:32296183; IPI with ENKD1 PMID:32296183; IPI with SPRED1 PMID:32814053
- PIK3R4 (phosphoinositide-3-kinase regulatory subunit 4): enables, IPI with RAB7A PMID:14617358; IPI with BECN1 PMID:19270696; IPI with ATG14 PMID:19270696; IPI with RUBCN PMID:19270696; 9 more
- TELO2: enables, IPI with ATM PMID:18160036; IPI with TTI1 PMID:20371770; IPI with TTI1 PMID:20801936; IPI with ATM PMID:20801936; 10 more
- CD52: enables, IPI with SIGLEC10 PMID:23685786; IPI with SIGLEC10 PMID:35922511
- CFAP97D1: enables, IPI with BCL6 PMID:32296183
- CAMK2B: enables, IPI with CAMK2D PMID:20668654; IPI with UniProtKB:B3KWQ7 PMID:25416956; IPI with ACOT7 PMID:25416956; IPI with RBFOX2 PMID:25416956; 53 more
- MXRA8: enables, IPI with TTC19 PMID:32296183; IPI with DTX2 PMID:32296183; IPI with NTAQ1 PMID:32296183; IPI with CABP2 PMID:32296183; 2 more
- CD300LG: enables, IPI with KRTAP10-9 PMID:25416956; IPI with CYSRT1 PMID:32296183; IPI with MAL PMID:32296183; IPI with TMBIM6 PMID:32296183; 2 more
- SLC1A7: enables, IPI with MPDZ PMID:36115835; IPI with DLG4 PMID:36115835; IPI with TJP1 PMID:36115835; IPI with DLG1 PMID:36115835; 15 more
- TAS2R16: enables, IPI with RTP4 PMID:16720576; IPI with RTP3 PMID:16720576
- ZC3H15: enables, IPI with DRG1 PMID:19819225; IPI with DRG1 PMID:21516116; IPI with DRG1 PMID:25416956; IPI with DRG1 PMID:28514442; 4 more
- SF1 (splicing factor 1): enables, IPI with U2AF2 PMID:10449420; IPI with U2AF2 PMID:12718882; IPI with U2AF2 (occurs in nucleus) PMID:12718882; IPI with U2AF2 (occurs in nucleus) PMID:16189514; 53 more
- PYGB: enables, IPI with PYGL PMID:25416956; IPI with SIAH1 PMID:25416956; IPI with PYGL PMID:25910212; IPI with FKBP5 (occurs in nucleus) PMID:30021884; 8 more
- AFTPH: enables, IPI with SYNRG PMID:33961781
- PTP4A1: enables, IPI with CNNM1 PMID:27880917; IPI with CNNM1 PMID:28330616; IPI with CNNM1 PMID:32296183; IPI with CNNM1 PMID:33961781; 1 more
- NUCLEOLIN (nucleolin multifunctional protein): enables, IPI with MDK PMID:12147681; IPI with UniProtKB:P27958-PRO_0000037577 (occurs in host cell perinuclear region of cytoplasm; occurs in nucleolus) PMID:12427757; IPI with PA2G4 PMID:15064750; IPI with YWHAZ PMID:15161933; 36 more
- BIK: enables, IPI with BCL2L1 PMID:15694340; IPI with BCL2L2 PMID:15694340; IPI with BCL2L1 PMID:16189514; IPI with BCL2 PMID:16697956; 114 more
- FEM1A: enables, IPI with GOLGA6L9 PMID:32296183; IPI with NDUFAB1 PMID:32296183; IPI with ACAA1 PMID:32296183; IPI with INCA1 PMID:32296183; 5 more
- AVPR1A (arginine vasopressin receptor 1A): enables, IPI with AVP PMID:18402937; IPI with ACKR3 (occurs in cell surface) PMID:29386406
- PRDX6: enables, IPI with STH PMID:16186110; IPI with APEX1 PMID:19188445; IPI with PCNA PMID:20849852; IPI with TERF1 PMID:21044950; 7 more
- ALOX15: enables, IPI with PEBP1 PMID:21831839; IPI with TIMM29 PMID:28514442; IPI with TIMM29 PMID:33961781
- MUL1: enables, IPI with APPBP2 PMID:16189514; IPI with MAP3K7 PMID:18591963; IPI with APPBP2 PMID:19060904; IPI with DNM1L PMID:19407830; 8 more
- LURAP1L (leucine rich adaptor protein 1 like): enables, IPI with SDCBP PMID:32296183; IPI with FAM161A PMID:32296183; IPI with ATPAF2 PMID:32296183; IPI with PATZ1 PMID:32296183; 2 more
- CUTA: enables, IPI with NR4A1 PMID:20195357; IPI with FBLIM1 PMID:25416956; IPI with FBLIM1 PMID:31515488; IPI with CYSRT1 PMID:32296183; 3 more
- EMC3: enables, IPI with EMC2 PMID:22119785; IPI with EMC2 PMID:26496610; IPI with MTAP PMID:32296183; IPI with EMC2 PMID:32439656; 3 more
- MPRIP: enables, IPI with YWHAZ PMID:15161933; IPI with UniProtKB:Q10728 PMID:15545284; IPI with SFN PMID:15778465; IPI with YWHAQ PMID:21988832; 10 more
- MARK1: enables, IPI with MAPT PMID:23666762; IPI with TCL1B PMID:32296183; IPI with DYNLT1 PMID:32296183; IPI with INCA1 PMID:32296183; 2 more
- FCSK: enables, IPI with TLX3 PMID:32296183; IPI with POGZ PMID:32296183
- GALNT3 (polypeptide N-acetylgalactosaminyltransferase 3): enables, IPI with APPBP2 PMID:25416956
- SLC2A9 (solute carrier family 2 member 9): enables, IPI with EMC4 PMID:31695625; IPI with ITM2B PMID:31695625; IPI with ITM2B (occurs in plasma membrane) PMID:31695625
- SDF2L1: enables, IPI with SGTA PMID:32296183; IPI with SGTB PMID:32296183
- FKBP8 (FKBP prolyl isomerase 8): enables, IPI with UniProtKB:O39474 PMID:16844119; IPI with UniProtKB:O39474 PMID:17024179; IPI with HSP90AA1 PMID:17024179; IPI with ZFYVE27 PMID:17082457; 50 more
- ARMH4: enables, IPI with ELAPOR2 PMID:33961781
- EPHA7: enables, IPI with EPHA2 PMID:22036564; IPI with EPHA3 PMID:22036564; IPI with UniProtKB:P52793 PMID:22036564; IPI with EFNA5 PMID:22036564; 41 more
- MIP: enables, IPI with CLDN5 PMID:32296183; IPI with MGST3 PMID:32296183; IPI with AQP9 PMID:32296183; IPI with ZFPL1 PMID:32296183; 38 more
- IL1RN: enables, IPI with TERF2IP PMID:21044950; IPI with IL1R1 PMID:33961781; IPI with IL1R1 PMID:9062194
- NUDT18 (nudix hydrolase 18): enables, IPI with PAICS PMID:16189514; IPI with DUT PMID:16189514; IPI with DHPS PMID:16189514; IPI with NT5C2 PMID:16189514; 18 more
- WT1-AS: enables, IPI with TRIM27 PMID:25416956; IPI with KRTAP10-5 PMID:25416956; IPI with KRTAP10-8 PMID:25416956; IPI with KRTAP10-9 PMID:25416956; 6 more
- LEMD1: enables, IPI with MGST3 PMID:32296183; IPI with SLC16A7 PMID:32296183; IPI with BLCAP PMID:32296183; IPI with AQP6 PMID:32296183; 9 more
- PRPSAP2: enables, IPI with PRPS1 PMID:26496610; IPI with PRPS2 PMID:28514442; IPI with PRPS1 PMID:28514442; IPI with PRPSAP1 PMID:28514442; 9 more
- TMTC3: enables, IPI with DAB1 PMID:25416956
- ZDHHC4: enables, IPI with UniProtKB:A5PKU2 PMID:32296183; IPI with CLDND1 PMID:32296183
- CDS1: enables, IPI with SLC10A6 PMID:32296183; IPI with FAM209A PMID:32296183; IPI with RETREG3 PMID:32296183; IPI with TMEM237 PMID:32296183; 5 more
- ZNF792: enables, IPI with KRTAP10-5 PMID:25416956; IPI with KRTAP10-7 PMID:25416956; IPI with KRTAP10-9 PMID:25416956; IPI with HNRNPK PMID:25416956; 50 more
- APOA5: enables, IPI with TMEM120B PMID:32296183; IPI with YIF1A PMID:32296183; IPI with BMP10 PMID:32296183; IPI with TTPA PMID:32296183; 9 more
- LYPD3: enables, IPI with AGR2 (has input AGR2) PMID:31040128
- KIRREL3: enables, IPI with NPHS2 PMID:12424224; IPI with ATP1B1 (occurs in cytoplasm) PMID:25902260; IPI with SHMT2 (occurs in cytoplasm; occurs in neuron projection) PMID:25902260; IPI with MAP1B (occurs in cytoplasm; occurs in neuron projection) PMID:25902260; 4 more
- NMU (neuromedin U): enables, IPI with KRTAP5-9 PMID:25416956; IPI with NOTCH2NLA PMID:25416956; IPI with CYSRT1 PMID:32296183; IPI with KRT34 PMID:32296183; 12 more
- SMURF2: enables, IPI with UBB PMID:14755250; IPI with RNF11 PMID:14755250; IPI with SMAD7 PMID:15231748; IPI with DAZAP2 PMID:15231748; 32 more
- DLEU1 (deleted in lymphocytic leukemia 1): enables, IPI with KAT5 PMID:16169070
- SPPL2B: enables, IPI with ITM2B PMID:17965014; IPI with UniProtKB:Q87041 PMID:2313285; IPI with PRKN PMID:32814053; IPI with KIF1B PMID:32814053; 10 more
- POTEB3: enables, IPI with DRC4 PMID:32296183; IPI with KRTAP5-9 PMID:32296183; IPI with CYP21A2 PMID:32296183; IPI with PHF19 PMID:32296183; 4 more
- APOF: enables, IPI with GALNT4 PMID:28514442; IPI with GALNT4 PMID:33961781
- NUP54: enables, IPI with NUP62 PMID:16189514; IPI with NUP62 PMID:21516116; IPI with HGS PMID:25416956; IPI with KRT15 PMID:25416956; 71 more
- UGP2 (UDP-glucose pyrophosphorylase 2): enables, IPI with ARIH2 PMID:16189514; IPI with GRB2 PMID:17474147; IPI with GLRX3 PMID:25416956; IPI with ARIH2 PMID:25416956; 3 more
- B4GALNT2: enables, IPI with BSCL2 PMID:32296183; IPI with OTX2 PMID:32296183; IPI with ARL13B PMID:32296183; IPI with FAM209A PMID:32296183
- KCNJ3: enables, IPI with DRD2 PMID:12297500; IPI with DRD4 PMID:12297500; IPI with KCNJ6 PMID:12297500; IPI with KCNJ5 PMID:12297500; 1 more
- GRIK2: enables, IPI with GRID2IP PMID:36115835; IPI with MPDZ PMID:36115835; IPI with DLG4 PMID:36115835; IPI with APBA1 PMID:36115835; 16 more
- SLC22A11: enables, IPI with NHERF1 PMID:16236806; IPI with PDZK1 PMID:16236806; IPI with GRID2IP PMID:36115835; IPI with MPDZ PMID:36115835; 16 more
- SCRN1: enables, IPI with GORASP1 PMID:25416956; IPI with POPDC3 PMID:28514442; IPI with ZNF25 PMID:32296183; IPI with DDIT4L PMID:32296183; 5 more
- LHX4: enables, IPI with ISL1 PMID:20211142; IPI with SH2D1A PMID:25416956; IPI with USP2 PMID:25416956; IPI with LONRF1 PMID:25416956; 51 more
- NAT14: enables, IPI with PEX19 PMID:28514442; IPI with PEX19 PMID:33961781; IPI with PEX19 PMID:34819669; IPI with PEX19 PMID:40205054
- LSM10: enables, IPI with LSM11 PMID:12975319; IPI with LSM3 PMID:15231747; IPI with CLNS1A PMID:16087681; IPI with UniProtKB:Q16637 PMID:16087681; 3 more
- CRIP3: enables, IPI with PLOD3 PMID:32296183; IPI with FHL3 PMID:32296183
- PSMD2: enables, IPI with UBE3C PMID:11278995; IPI with PSMC1 PMID:16189514; IPI with UBLCP1 PMID:16189514; IPI with PSMC5 PMID:16763564; 68 more
- TMEM61: enables, IPI with UniProtKB:A0A6Q8PF08 PMID:32814053; IPI with UniProtKB:G5E9A7 PMID:32814053; IPI with KIF1B PMID:32814053; IPI with WFS1 PMID:32814053; 12 more
- PAEP: enables, IPI with GRAMD2B PMID:25416956; IPI with GRAMD2B PMID:29892012; IPI with GRAMD2B PMID:31515488; IPI with GPR42 PMID:32296183; 11 more
- STX6: enables, IPI with GOPC PMID:11384996; IPI with GOPC PMID:11707463; IPI with VAMP4 PMID:19557002; IPI with VPS51 PMID:20685960; 40 more
- POLR2L: enables, IPI with POLR2D PMID:21988832; IPI with POLR2D PMID:24981860; IPI with ZBTB14 PMID:25416956; IPI with COIL PMID:25416956; 19 more
- ADAM8: enables, IPI with FSTL3 PMID:15574124; IPI with SELL PMID:17548643; IPI with NCF1 PMID:25825872; IPI with TEC PMID:25825872; 2 more
- TBC1D21: enables, IPI with RAB10 PMID:28067790; IPI with GAS2 PMID:32296183; IPI with KRT37 PMID:32296183; IPI with KRT38 PMID:32296183; 22 more
- CERT1: enables, IPI with COL4A3 PMID:10212244; IPI with RTN3 PMID:16189514; IPI with CSNK1G2 PMID:16189514; IPI with ITGB3BP PMID:16189514; 27 more
- STT3B: enables, IPI with RPN1 (occurs in nucleus) PMID:19167329; IPI with RPN1 (occurs in nucleus) PMID:30021884; IPI with INCA1 PMID:32296183; IPI with RPN1 (occurs in nucleus) PMID:35271311
- AP1M1: enables, IPI with UniProtKB:P03406 PMID:14691137; IPI with LDOC1 PMID:16189514; IPI with FXR2 PMID:16189514; IPI with AP2B1 PMID:16189514; 97 more
- DEFB103A: enables, IPI with TMPRSS2 PMID:32296183; IPI with AQP6 PMID:32296183; IPI with EBP PMID:32296183; IPI with ODF4 PMID:32296183; 6 more
- ASTN1: enables, IPI with KEAP1 PMID:31169361; IPI with DDIT4L PMID:32296183
- IGFBP6: enables, IPI with PHB2 PMID:24003225; IPI with MSGN1 PMID:32296183; IPI with SDCBP PMID:32296183; IPI with CDIPT PMID:32296183; 30 more
- FOXO1: enables, IPI with YWHAG PMID:11237865; IPI with YWHAZ PMID:11237865; IPI with ESR1 PMID:11353774; IPI with SMAD4 PMID:15084259; 26 more
- PDIA3: enables, IPI with APP PMID:15896298; IPI with UniProtKB:P24643 PMID:16905107; IPI with TAP1 PMID:17055437; IPI with CLU PMID:17170699; 17 more
- SLC2A1: enables, IPI with DMTN PMID:18347014; IPI with SNX27 PMID:23563491; IPI with CREB3 PMID:25910212; IPI with UniProtKB:P17790 PMID:25957687; 24 more
- FABP2: enables, IPI with TERF2IP PMID:21044950; IPI with AGR2 PMID:25416956; IPI with AGR2 PMID:25910212
- KIF9: enables, IPI with FLOT1 PMID:21119006; IPI with FLOT2 PMID:21119006; IPI with PRMT6 PMID:23455924; IPI with ACBD4 PMID:26871637; 49 more
- CSKMT: enables, IPI with STK16 PMID:32296183; IPI with KRTAP19-6 PMID:32296183; IPI with KRTAP13-2 PMID:32296183; IPI with KRTAP11-1 PMID:32296183; 2 more
- VIRMA (vir like m6A methyltransferase associated): enables, IPI with YWHAZ PMID:15161933; IPI with NUDT21 PMID:29507755; IPI with CPSF6 PMID:29507755; IPI with HBM PMID:32296183; 2 more
- GABARAP: enables, IPI with ATG7 PMID:11096062; IPI with ULK1 PMID:11146101; IPI with DDX47 PMID:15977068; IPI with ATG4B PMID:16169070; 94 more
- TTLL10: enables, IPI with NAP1L1 PMID:18331838; IPI with UniProtKB:A2RRN7 PMID:25416956; IPI with TRIM27 PMID:25416956; IPI with FHL3 PMID:25416956; 16 more
- TSGA10IP: enables, IPI with TRIM27 PMID:25416956; IPI with CCDC57 PMID:25416956; IPI with MTUS2 PMID:25416956; IPI with KRT40 PMID:25416956; 106 more
- OSER1: enables, IPI with LACC1 PMID:28514442; IPI with LACC1 PMID:33961781
- MTURN: enables, IPI with TRIM38 PMID:32296183; IPI with UBB PMID:32296183; IPI with UBC PMID:32296183; IPI with RPS27A PMID:32296183; 18 more
- TBL1X: enables, IPI with NCOR2 PMID:10809664; IPI with GPS2 PMID:11931768; IPI with NCOR1 PMID:12628926; IPI with CTNNB1 PMID:18193033; 9 more
- IL37: enables, IPI with PRKAB2 PMID:32296183; IPI with GSN PMID:32814053; IPI with FGFR3 PMID:32814053; IPI with CHAT PMID:32814053; 3 more
- NLRP9 (NLR family pyrin domain containing 9): enables, IPI with DHX9, PYCARD PMID:28636595
- DNASE1L3: enables, IPI with CYSRT1 PMID:32296183; IPI with KRTAP5-9 PMID:32296183
- LCAT: enables, IPI with A2M PMID:11435418; IPI with APOA2 PMID:14967812; IPI with APOE PMID:15654758; IPI with APOA1 PMID:1587806; 2 more
- TENM4: enables, IPI with HOXB9 PMID:32296183; IPI with LGALS4 PMID:32296183; IPI with DOCK2 PMID:32296183; IPI with ZNF587 PMID:32296183; 4 more
- GPX7: enables, IPI with SGTA PMID:16189514; IPI with GET3 PMID:25416956; IPI with CEP70 PMID:25416956; IPI with GET3 PMID:32296183; 11 more
- PIAS1: enables, IPI with UniProtKB:O88508 PMID:14752048; IPI with TP53 PMID:15133049; IPI with NIN PMID:16154161; IPI with NKX2-5 PMID:18579533; 49 more
- DUOXA1: enables, IPI with DUOX1 PMID:33420071; IPI with DUOX1 PMID:39126279
- RIOX1: enables, IPI with UniProtKB:Q8VI67 PMID:19927124; IPI with PHF19 PMID:23160351
- XRN1: enables, IPI with ZFP36 PMID:15687258; IPI with ZFP36L1 PMID:15687258; IPI with EDC4 (occurs in cytoplasm) PMID:20584987; IPI with PATL1 PMID:20584987; 7 more
- CLASP1: enables, IPI with UniProtKB:O55156 PMID:11290329; IPI with UniProtKB:Q9JK25 (occurs in cytoplasmic microtubule) PMID:11290329; IPI with MAPRE1 PMID:15631994; IPI with ACTB PMID:17342765; 11 more
- SPMIP4: enables, IPI with KLHL40 PMID:25416956; IPI with CYSRT1 PMID:32296183; IPI with OIP5 PMID:32296183; IPI with HSF2BP PMID:32296183; 15 more
- MNAT1: enables, IPI with ERCC2 PMID:10801852; IPI with ERCC3 PMID:10801852; IPI with CDK7 PMID:10801852; IPI with ERCC2 PMID:11445587; 7 more
- ACAN: enables, IPI with COMP PMID:17588949; IPI with APP PMID:32814053
- GAS1: enables, IPI with APP PMID:21357679
- HCRTR1 (hypocretin receptor 1): enables, IPI with APLNR (occurs in plasma membrane) PMID:31668922
- KIR2DL2 (killer cell immunoglobulin like receptor, two Ig domains and long cytoplasmic tail 2): enables, IPI with HLA-C PMID:18322206; IPI with HLA-C PMID:24018270
- IKZF5: enables, IPI with IKZF4 PMID:15491138; IPI with IKZF3 PMID:25416956; IPI with IKZF3 PMID:28514442; IPI with IKZF3 PMID:33961781
- RBL2 (RB transcriptional corepressor like 2): enables, IPI with E4F1 PMID:10869426; IPI with UniProtKB:P03255 PMID:1331501; IPI with PPP2CA PMID:15467457; IPI with DGKZ PMID:16286473; 13 more
- TNMD: enables, IPI with TMEM79 PMID:25416956; IPI with TMEM79 PMID:31515488; IPI with BNIP3L PMID:32296183; IPI with FCGR1A PMID:32296183; 17 more
- SKA1: enables, IPI with BLOC1S6 PMID:16189514; IPI with SKA2 PMID:17093495; IPI with SKA3 PMID:19289083; IPI with SKA2 PMID:19289083; 26 more
- CAPG (capping actin protein, gelsolin like): enables, IPI with NUTF2 PMID:18266911; IPI with SIAH1 PMID:25416956; IPI with SPRED1 PMID:32814053; IPI with TSC1 PMID:32814053; 1 more
- METTL15: enables, IPI with TRIP13 PMID:25416956; IPI with MVB12B PMID:28514442; IPI with MAPKBP1 PMID:32296183; IPI with PROP1 PMID:32296183; 21 more
- ELF5: enables, IPI with GLRX2 PMID:32296183
- MKNK2: enables, IPI with MAPK14 PMID:20936779; IPI with MAPK14 PMID:23602568; IPI with MAPK14 PMID:25241761; IPI with PSMA1 PMID:32296183; 5 more
- IFNA16: enables, IPI with HGS PMID:32296183
- TXLNA (taxilin alpha): enables, IPI with NACA PMID:21903422; IPI with TXLNB PMID:21903422; IPI with UniProtKB:Q9QYP6 PMID:21903422; IPI with TBK1 PMID:21903422; 148 more
- DGKI: enables, IPI with VHL PMID:17986458; IPI with MPDZ PMID:36115835; IPI with DLG4 PMID:36115835; IPI with APBA1 PMID:36115835; 17 more
- ALPI: enables, IPI with KRTAP10-8 PMID:25416956; IPI with KRTAP10-9 PMID:25416956; IPI with NOTCH2NLA PMID:25416956; IPI with NOTCH2NLA PMID:31515488
- RAD9B: enables, IPI with RAD9A PMID:14500360
- RAB6C: enables, IPI with UniProtKB:A0A6Q8PF08 PMID:32814053; IPI with APBB2 PMID:32814053
- KLF3: enables, IPI with CTBP1 PMID:24722188; IPI with EHMT2 PMID:25416956; IPI with TRAF2 PMID:25416956; IPI with FHL3 PMID:25416956; 35 more
- GOLGA2: enables, IPI with STK25 PMID:15037601; IPI with STK26 (occurs in Golgi stack) PMID:15037601; IPI with CBY1 PMID:15194699; IPI with RUSC2 PMID:15796781; 630 more
- CKLF: enables, IPI with LRP6 PMID:32296183
- LRRC3: enables, IPI with NCK1 PMID:17474147
- SNX15: enables, IPI with RABAC1 PMID:16189514; IPI with REEP6 PMID:21516116; IPI with RTN4 PMID:21516116; IPI with ARL6IP1 PMID:25416956; 8 more
- KCTD13: enables, IPI with LNX1 PMID:16189514; IPI with ZMYND19 PMID:16189514; IPI with ARMC7 PMID:16189514; IPI with TNFAIP1 PMID:19615732; 35 more
- HBM: enables, IPI with HBZ PMID:32296183; IPI with HBB PMID:32296183; IPI with HBG2 PMID:32296183; IPI with TRAF2 PMID:32296183; 1 more
- MAST3: enables, IPI with PTEN PMID:15951562; IPI with PTEN PMID:36115835
- ZBTB48: enables, IPI with DVL3 PMID:16189514; IPI with ZBTB8A PMID:16189514; IPI with TRIM41 PMID:21516116; IPI with KRTAP10-5 PMID:25416956; 24 more
- LEPROTL1: enables, IPI with KLRG1 PMID:16189514; IPI with MSR1 PMID:31515488; IPI with EDA PMID:31515488; IPI with TSNARE1 PMID:32296183; 74 more
- RHOT2: enables, IPI with TRAK1 PMID:16630562; IPI with MGARP PMID:19528298; IPI with UniProtKB:Q8VI64 PMID:19528298; IPI with TRAK1 PMID:24995978; 4 more
- CUL4B: enables, IPI with RBX1 (occurs in nucleus; occurs in ubiquitin ligase complex) PMID:12609982; IPI with CAND1 (occurs in ubiquitin ligase complex) PMID:12609982; IPI with CUL4A, DDB1, DCAF6 PMID:16949367; IPI with CUL4A, DDB1, DCAF17 PMID:16949367; 41 more
- KLHL18 (kelch like family member 18): enables, IPI with AURKA PMID:23213400; IPI with CUL3 PMID:23213400; IPI with EEF1G PMID:25416956; IPI with UNC119 PMID:31696965; 2 more
- GRIA2: enables, IPI with NSF (part of regulation of protein localization to cell surface) PMID:12130635; IPI with NSF PMID:16724110; IPI with UniProtKB:Q9EP80 PMID:20018661; IPI with GRID2IP PMID:36115835; 12 more
- STX2: enables, IPI with STXBP3 PMID:12773094; IPI with STXBP1 PMID:12773094; IPI with TMEM120B PMID:32296183; IPI with ZNF785 PMID:32296183; 53 more
- CRHBP: enables, IPI with UCN PMID:18234674
- HDHD3: enables, IPI with TRIP13 PMID:16189514; IPI with TRIP13 PMID:19060904; IPI with MTHFD2L PMID:28514442; IPI with CYSRT1 PMID:32296183; 13 more
- CIT: enables, IPI with KIF14 PMID:16431929; IPI with TAX1BP3 PMID:33961781; IPI with MAGI3 PMID:33961781; IPI with SNX27 PMID:33961781; 23 more
- PPIG (peptidylprolyl isomerase G): enables, IPI with UniProtKB:Q16637 PMID:21516116; IPI with UniProtKB:P0C6X7-PRO_0000037309 PMID:22046132; IPI with PCBP1 PMID:22365833; IPI with DAB1 PMID:25416956; 14 more
- PYROXD2: enables, IPI with APPBP2 PMID:25416956; IPI with COX5B PMID:31170524
- HDGF: enables, IPI with NUCLEOLIN PMID:26845719; IPI with YBX1 PMID:26845719
- EMILIN2: enables, IPI with EMILIN1 PMID:11278945
- DAB2: enables, IPI with SMAD3 PMID:11387212; IPI with SMAD2 PMID:11387212; IPI with MYO6 (occurs in clathrin-coated vesicle) PMID:11967127; IPI with DVL3 PMID:12805222; 11 more
- GABRG2: enables, IPI with NOVA1 PMID:27733149; IPI with UniProtKB:Q5U4E0 PMID:28978485; IPI with GABARAP PMID:9892355; IPI with GABARAPL1 PMID:9892355
- ATPAF1: enables, IPI with ATP5F1B PMID:11410595; IPI with ATP5F1B PMID:28514442; IPI with ATP5F1B PMID:33961781; IPI with ATP5F1B PMID:40205054
- CCL11 (C-C motif chemokine ligand 11): enables, IPI with DPP4 PMID:18275857; IPI with DPP4 PMID:21314817; IPI with CCR3 PMID:23597562; IPI with PF4 PMID:28381538; 5 more
- UTRN (utrophin): enables, IPI with DAG1 PMID:10767429; IPI with DTNA PMID:10767429; IPI with SYNM PMID:16777071; IPI with PPP3CA PMID:18838687; 7 more
- STK40: enables, IPI with ZFP36 PMID:21784977; IPI with TRIB1 PMID:25852190; IPI with TRIB1 PMID:28514442; IPI with SLIRP PMID:32296183; 2 more
- ERP29: enables, IPI with UniProtKB:P52555 PMID:22665516; IPI with GLP1R PMID:23864651; IPI with SGTA PMID:32296183; IPI with BMP10 PMID:32296183; 13 more
- JKAMP: enables, IPI with YIPF6 PMID:32296183
- FAM9C: enables, IPI with TPM3 PMID:25416956; IPI with UniProtKB:Q5VU62 PMID:25416956; IPI with NDC80 PMID:32296183; IPI with SNAPC5 PMID:32296183; 12 more
- SERPINB3: enables, IPI with SERPINB4 PMID:28514442; IPI with SERPINB4 PMID:33961781
- NEDD8: enables, IPI with UniProtKB:Q9U3C8 PMID:15988528; IPI with UCHL1 PMID:16169070; IPI with CUL1 PMID:17318178; IPI with BTRC PMID:17318178; 42 more
- CNOT7: enables, IPI with BTG1 PMID:11136725; IPI with BTG2 PMID:11136725; IPI with CNOT6 PMID:11747467; IPI with CNOT6L PMID:17452450; 42 more
- FSBP: enables, IPI with APBA1 PMID:20531236; IPI with SUMO1 PMID:25416956; IPI with PRKAA1 PMID:25416956; IPI with ATPAF2 PMID:25416956; 9 more
- CNIH2: enables, IPI with GRIA1 PMID:20805473; IPI with TMPRSS2 PMID:32296183; IPI with CD53 PMID:32296183; IPI with HIBADH PMID:32296183; 3 more
- RHOG: enables, IPI with ELMO1 PMID:12879077; IPI with ARHGEF16 PMID:20679435; IPI with UNC13D PMID:33513601; IPI with ELMO1 PMID:33513601
- PGA4: enables, IPI with CD74 PMID:32296183; IPI with PVR PMID:32296183; IPI with STOM PMID:32296183; IPI with AMIGO1 PMID:32296183; 5 more
- VOPP1: enables, IPI with WWOX (occurs in perinucleolar compartment; occurs in lysosome) PMID:30285739; IPI with WWOX (occurs in perinucleolar compartment; occurs in lysosome) PMID:33961781
- CYP11A1: enables, IPI with NLGN3 PMID:25464930
- APBB2: enables, IPI with APP PMID:14527950; IPI with EGFR PMID:16273093; IPI with EGFR PMID:24658140; IPI with APP PMID:31413325; 105 more
- BICRA: enables, IPI with NCK1 PMID:17474147; IPI with CRK PMID:17474147; IPI with BRD4 PMID:21555454; IPI with BRD4 PMID:29374058; 1 more
- EIF3L: enables, IPI with EIF3K PMID:16189514; IPI with EIF3B PMID:18599441; IPI with EIF3E PMID:18599441; IPI with EIF3K PMID:18599441; 18 more
- CDK6: enables, IPI with CCND1 (occurs in nucleus) PMID:15232106; IPI with CCND3 PMID:15232106; IPI with CDKN1A PMID:15232106; IPI with CDKN2A (occurs in nucleus) PMID:15232106; 80 more
- CKAP4: enables, IPI with RNF144A PMID:28514442; IPI with REEP5 PMID:32075961; IPI with RNF144A PMID:33961781; IPI with YIF1B PMID:33961781
- NOD1: enables, IPI with NLRC4 PMID:15107016; IPI with TRIP6 PMID:15657077; IPI with RIPK2 PMID:17054981; IPI with GPS1 PMID:17337451; 18 more
- LRFN4: enables, IPI with NOTCH2NLA PMID:25416956; IPI with CYSRT1 PMID:32296183; IPI with P4HB PMID:32296183; IPI with NOTCH2NLC PMID:32296183; 8 more
- ATF7IP: enables, IPI with SP1 PMID:12665582; IPI with MBD1 PMID:12665582; IPI with DISC1 PMID:12812986; IPI with GTF2IRD1 PMID:26275350; 4 more
- EYA1: enables, IPI with SIX1 PMID:15141091; IPI with SIX1 PMID:28514442; IPI with SIX1 PMID:32296183; IPI with SIX1 PMID:33961781
- ICAM5: enables, IPI with UniProtKB:P05094 PMID:16820411; IPI with TADA3 PMID:32814053; IPI with MT2A PMID:32814053; IPI with APP PMID:32814053; 26 more
- TPR: enables, IPI with NUP153 PMID:12802065; IPI with NUP50 PMID:12802065; IPI with HTT PMID:15654337; IPI with HSF1 PMID:17897941; 14 more
- CKMT2 (creatine kinase, mitochondrial 2): enables, IPI with CETN3 PMID:32296183; IPI with NRF1 PMID:32296183; IPI with P4HA3 PMID:32296183; IPI with KLHL42 PMID:32296183; 1 more
- TOMM34: enables, IPI with TINF2 PMID:21044950
- AKR1C1: enables, IPI with PTPN3 PMID:25416956; IPI with AKR1D1 PMID:28514442; IPI with PTPN3 PMID:32296183; IPI with SPRED1 PMID:32814053; 1 more
- POLR3G: enables, IPI with POLR3C PMID:20154270; IPI with POLR3F PMID:20154270; IPI with POLR3C PMID:21358628; IPI with POLR3C PMID:32296183; 2 more
- DEDD: enables, IPI with FAF1 PMID:15688372; IPI with CDK1 PMID:17283331; IPI with CCNB1 PMID:17283331; IPI with APLP2 PMID:20195357
- RNASEH2B: enables, IPI with ZMYM3 PMID:30889214
- CEACAM19: enables, IPI with UniProtKB:O52302 PMID:20374249
- MCPH1: enables, IPI with E2F1 PMID:18660752; IPI with TERF2 PMID:19287395; IPI with CRACR2A PMID:28514442; IPI with CRACR2A PMID:33961781
- PRKCE: enables, IPI with BRAF PMID:16810323; IPI with PRKCA PMID:16810323; IPI with RPS6KA2 PMID:16810323; IPI with UniProtKB:P59047 PMID:19542546; 16 more
- BEX4: enables, IPI with MPPED2 PMID:32296183
- APOE: enables, IPI with LRP8 PMID:12950167; IPI with ABCA1 PMID:14754908; IPI with LRP1 PMID:15182176; IPI with APP PMID:15615705; 60 more
- DDOST: enables, IPI with STING1 PMID:21903422; IPI with SMIM22 PMID:29765154
- NABP1: enables, IPI with INTS3 PMID:19683501; IPI with RBMX PMID:25416956; IPI with TFCP2 PMID:25416956; IPI with MKRN3 PMID:25416956; 7 more
- ADAMTSL2: enables, IPI with LTBP1 PMID:18677313
- SRP54: enables, IPI with UniProtKB:P19712-PRO_0000038050 PMID:24965446; IPI with SRPRA PMID:33053321
- YBX3: enables, IPI with PPP1CA (occurs in nucleus) PMID:25593058; IPI with UXT PMID:37608570
- C3orf52: enables, IPI with SGTA PMID:25416956; IPI with SYNE4 PMID:25416956; IPI with LEUTX PMID:32296183; IPI with UPK2 PMID:32296183; 67 more
- SPTY2D1: enables, IPI with UniProtKB:Q6FHY5 PMID:32296183
- TMEM167B: enables, IPI with ACKR2 PMID:32296183; IPI with SMPD2 PMID:32296183; IPI with SEC22B PMID:32296183; IPI with APOL3 PMID:32296183; 27 more
- NSG2: enables, IPI with HSPA5 PMID:28514442; IPI with RRH PMID:32296183; IPI with C3orf52 PMID:32296183; IPI with ANKRD46 PMID:32296183; 2 more
- HOXD8: enables, IPI with NCK2 PMID:32296183; IPI with LDLRAP1 PMID:32296183; IPI with BAIAP2 PMID:32296183
